GO0021517 ventral spinal cord development
Homo sapiens, miEAA, miRWalk GO mature

microRNAs (9):
hsa-miR-1-3p, hsa-miR-10a-5p, hsa-miR-26b-5p, hsa-miR-93-5p, hsa-miR-130b-3p, hsa-miR-335-5p, hsa-miR-128-3p, hsa-miR-138-5p, hsa-miR-31-5p
